Organism: Candida parapsilosis CDC317
Source: Gene Ontology annotations
Aspect: biological process
Evidence codes: IEA electronic annotation

Genes annotated directly (1):
- TFP1 (H(+)-transporting V1 sector ATPase subunit A): acts upstream of or within, IEA

GO term: intracellular arginine homeostasis
A homeostatic process involved in the maintenance of a steady state level of arginine within a cell.
Identifier: GO:0090465
Synonyms: arginine homeostasis; cellular arginine homeostasis
Parent terms: is a intracellular amino acid homeostasis
